MP_ABNORMAL_PARATHYROID_GLAND_PHYSIOLOGY
Mus musculus, MSigDB 2026.2.Mm, Mammalian Phenotype Ontology

any functional anomaly of this paired endocrine gland that normally produces parathyroid hormone (PTH) that regulates calcium and phosphorous metabolism

Exact source: MP:0003431

Members (8):
Pkd1, Phex, Vdr, Cdc73, Xdh, Gcm2, Gc, Il6st
